Organism: Homo sapiens
Source: Probes & Drugs

Targets (9):
- TSHR (thyroid stimulating hormone receptor): biochemical pActivity 6.0
- AMPC: biochemical pActivity 4.4
- ALDH1A1 (aldehyde dehydrogenase 1 family member A1): biochemical pActivity 4.9
- HSD17B10 (hydroxysteroid 17-beta dehydrogenase 10): biochemical pActivity 5.65
- GAA (alpha glucosidase): biochemical pActivity 4.6
- KDM4E (lysine demethylase 4E): biochemical pActivity 5.4
- CASP7 (caspase 7): biochemical pActivity 6.0
- CASP1 (caspase 1): biochemical pActivity 6.0
- HPGD (15-hydroxyprostaglandin dehydrogenase): biochemical pActivity 4.5

Compound: PD226997
